Organism: Danio rerio
Source: ZFIN single-gene phenotypes, by affected structure or process
Aspect: biological process

Genes whose perturbation gives this phenotype (1):
- slc16a6a (solute carrier family 16 member 6a): (process quality) slc16a6a<s951/s951>; gz2Tg; gz4Tg; m1018Tg (WIK) ZDB-PUB-120207-6

Phenotype: neutral lipid metabolic process
The chemical reactions and pathways involving neutral lipids, lipids only soluble in solvents of very low polarity.
Identifier: GO:0006638
Synonyms: neutral lipid metabolism
Parent terms: is a lipid metabolic process
